Organism: Candida parapsilosis CDC317
Source: Gene Ontology annotations
Aspect: cellular component
Evidence codes: IEA electronic annotation

Genes annotated directly: located in, IEA (21):
- XOG1 (glucan 1,3-beta-glucosidase)
- RHO1 (Rho family GTPase)
- BCK1 (mitogen-activated protein kinase kinase kinase)
- RAS1 (Ras family GTPase)
- CKA1 (casein kinase 2 catalytic subunit)
- SRV2 (adenylate cyclase-binding protein)
- MSS4 (1-phosphatidylinositol-4-phosphate 5-kinase)
- FKS1
- ENG1 (endo-1,3(4)-beta-glucanase)
- MKK2 (mitogen-activated protein kinase kinase)
- CDC24 (Rho family guanine nucleotide exchange factor)
- STE11 (mitogen-activated protein kinase kinase kinase)
- LRG1 (Lrg1p)
- CMD1 (calmodulin)
- CPAR2_206890 (uncharacterized protein)
- ROM2 (Rho family guanine nucleotide exchange factor)
- CPAR2_205920 (uncharacterized protein)
- CPAR2_806430 (uncharacterized protein)
- CPAR2_108840 (putative serine/threonine protein kinase)
- PKC1 (protein kinase C)
- FLC2 (flavin adenine dinucleotide transporter)

GO term: division septum
A cell septum which forms as part of the division site and functions in the compartmentalization of a cell into two daughter cells at division. A division septum spans a cell and does not allow exchange of organelles or cytoplasm between compartments.
Identifier: GO:0000935
Synonyms: complete septum
Parent terms: is a cell septum; part of cell division site
Child terms with annotated genes: primary cell septum (2)
